Transcription factor: MSGN1 (mesogenin 1)
Species: Homo sapiens
Database: ChEA3 tissue library, other lower GI
Content: genes co-expressed with the factor in samples of this tissue

Co-expressed genes (300):
PTCD2P1, RP11-528M18.3, RP11-564C4.4, MTND6P16, FRG2IP, LL22NC03-123E1.5, MTCO3P10, RP11-707M1.7, SALL4P1, RP11-747H12.1, HNRNPRP2, ATG3P1, WI2-2373I1.1, PPP1R26P4, SAGE3P, GSG1L2, RP11-260A9.1, CYP11B2, REXO1L6P, OR10H5, MTND3P19, RP11-404E12.1, SERBP1P4, RP11-74M13.3, SPRR2E,
OR56B3P, RP11-156G14.6, MTCYBP12, GEMIN2P2, RAET1M, IVL, MTCO1P49, CYP4F9P, RP11-953B20.2, RP11-313I2.7, ABHD17AP8, AC016727.3, GARIN3P1, MTND1P7, PRR20FP, RP1-281E18.1, RP1-56K13.6, RP11-292I17.1, RP11-408E5.4, RP11-485B17.9, RP11-488I4.2, RP11-492C2.1, RP11-656A10.1, RPL7AP13, RPS27AP14,
RPS28P8, TSPY6P, GAPDHP53, ELL2P3, CYP11B1, VENTXP2, RP11-528A4.3, GRXCR1, MTND4P18, OR7A10, RP11-160C18.5, KIF18BP1, OR11H5P, TPMTP3, GAPDHP19, SFTPC, KRTAP4-7, RP11-140K17.2, AC011225.1, CRIP1P4, SFTPA3P, LL22NC03-22A12.12, UBE2WP1, KRTAP6-1, MTND4P21,
NR5A1, RP6-99M1.1, RPL23AP41, KRT8P6, BPIFA1, TMCC1P1, RP11-196D18.2, CNGA2, SPEM1, CYP4F36P, TUBB8P3, TBC1D3G, KRT78, AP006294.2, RP11-149F8.4, SLC35G3, LL22NC03-22A12.9, CTC-535M15.1, RP11-374M1.7, OPALIN, CTD-2014B16.1, DEFA11P, POLR2KP2, HMGB3P11, RP1-15D7.1,
LHB, OR8Q1P, PLA2G2E, RP11-336A10.7, RP11-348M3.2, MTND1P27, SLURP1, RP11-293F5.8, MTND5P29, CRCT1, RP11-104D21.2, RP11-480G7.3, KRT8P25, RP4-654H19.2, HMGB1P15, NKX2-1, RP11-1281K21.10, MTND1P20, IGKV1D-22, ATP5PFP1, CDRT15P10, RP11-179H18.8, RP11-692E14.1, CTD-2345M20.2, MTND6P19,
SFTPA1, NDUFB2P1, RP11-432M8.12, RP11-662I13.1, RP11-3K16.1, DNAJC19P4, SPRR3, RP11-20D14.4, MTND5P31, DEFB112, USP9YP10, AKR1B1P7, SFTPA2, AC092646.1, CYCSP55, NEU2, GHC-1077H7.2, MTCO3P27, RP11-74B21.1, AC103564.6, DUX4L35, SPRR2A, IGLC4, AC092646.2, RPL12P48,
MTCYBP13, RP11-338L22.3, MTND4LP1, MTCO1P46, CRNN, LINC00266-2P, RP11-95P2.4, FMO11P, CDK2AP2P2, USP17L23, RP3-477M7.6, DEFB118, KRTAP9-1, OR8G1, RP11-163O19.11, LSM3P5, RP11-646I19.1, CTB-113I20.1, SPATA31E2P, MTND4P6, MTND4P4, SPRR1B, SLC9A3P2, PGDP1, MTND2P13,
RP11-503I22.2, RP11-644F5.15, RP11-407N17.2, MTCO1P7, SERPINA12, GEMIN8P4, RP11-293B20.2, RP11-415I12.1, TMSB10P2, ASB5, SFTPB, RP11-146F11.3, TBC1D28, LRIT1, MTND2P18, CDRT15P14, FARSBP1, TMSB10P1, SPRR2D, RP11-193H5.9, FTLP19, RP11-1149M3.2, MTCO1P45, BPIFB3, FNTAP1,
TGM6, TPM3P8, SRMP1, IL36A, SERPINB13, C11orf86, AC136616.1, RP5-1053E7.2, MTCO3P24, RP11-263C16.2, CICP1, ESRRAP1, RP11-43P8.2, DGAT2L7P, INS, RP11-155G14.1, PEBP1P1, RP11-39H3.1, RP5-965K10.3, SSUH2, MROH6, RPL29P33, RP11-56P9.10, Z69890.1, RP11-392L5.2,
PLAAT2, MTND5P4, PTMAP6, MTND2P24, AC093166.4, AKR7A3, ACTG1P22, UNC93B4, HIRAP1, H4C10P, MTND2P28, C1QTNF12, SFTA3, ZIC3, RANP5, SPRR1A, PHKG1P2, CYP2D6, MORF4L2P1, MARK2P11, MTCYBP4, RP11-494O16.3, RP11-520H14.1, RP11-331F4.4, UNC93B5,
APOOP1, RP11-47A17.2, RP5-1121H13.1, RP11-1084J3.1, OSGIN1, RP11-124G5.2, HNRNPA1P31, DUX4L19, AC073325.2, AC008155.2, AL022237.3, TIGD3, PCYT2, H2BP6, RP1-101G11.2, LTK, VEZF1P1, RP11-586D5.3, PEPD, PPP1R12BP2, KRT8P38, MTCO1P3, GS1-590J6.2, AC098614.1, BAIAP2L2,
RP11-568G20.2, ADI1, MTCO1P12, SULT4A1, RP11-109E12.4, GSX1, TMEM74B, IGSF23, VENTXP7, CASP16P, AC092155.1, RPL23AP26, APOBEC1, PEBP1, HIP1R, OR52E4, EEPD1, EIF4A2P4, MTND5P17, AC007347.1, RPL23AP48, OR10Q1, NHERF4, TUBA3C, KIFC3
